regulation of oxidative stress-induced neuron death (GO:1903203)
Rattus norvegicus, miEAA, GO Annotations indirect mature

microRNAs (1):
rno-miR-29a-3p
